Organism: Bos taurus
Source: Gene Ontology annotations
Aspect: biological process
Evidence codes: IEA electronic annotation; ISS sequence or structural similarity

Genes annotated directly (1):
- ATP2B4 (ATPase plasma membrane Ca2+ transporting 4): involved in, ISS; IEA

Further genes annotated to more specific terms (31):
CHRNB2, CHRNA9, CHRNA2, GNA11, CHRNA4, LY6H, CHRM5, G3MZX4, CHRNA6, OPRM1, CHRNA5, CHRM4, CHRND, CDK5R1, PRKCB, CHRNG, LYNX1, CHRM1, CHRM2, CHRNA3, HRH3, RGS10, CHRM3, CHRNB4, CHRNA1,
HRH4, GRK2, CHRNE, CHRNB3, A0AAA9S9T4, CHRNB1

GO term: cellular response to acetylcholine
Any process that results in a change in state or activity of a cell (in terms of movement, secretion, enzyme production, gene expression, etc.) as a result of an acetylcholine stimulus.
Identifier: GO:1905145
Parent terms: is a cellular response to nitrogen compound; is a cellular response to oxygen-containing compound; is a response to acetylcholine
Child terms with annotated genes: acetylcholine receptor signaling pathway (31)
